CADINS disease
Homo sapiens, GenCC gene-disease validity submissions

Identifier: MONDO:0850070

Genes (1):
- CARD11 (caspase recruitment domain family member 11): supportive (autosomal dominant, Orphanet) PMID:31953710
